phosphatidylinositol dephosphorylation
Danio rerio, ZFIN single-gene phenotypes, by affected structure or process

The process of removing one or more phosphate groups from a phosphatidylinositol.

Identifier: GO:0046856
Synonyms: phosphoinositide dephosphorylation
Parent terms: is a phosphatidylinositol metabolic process; is a phospholipid dephosphorylation
Aspect: biological process

Genes whose perturbation gives this phenotype (3):
- mtm1 (myotubularin 1): (disrupted) WT + MO1-mtm1 ZDB-PUB-090217-12
- ptena (phosphatase and tensin homolog A): (decreased occurrence) WT + MO1-ptena ZDB-PUB-050930-12
- ptenb (phosphatase and tensin homolog B): (decreased occurrence) WT + MO1-ptenb ZDB-PUB-050930-12
